Organism: Mus musculus
Source: miEAA, miRTarBase mature

microRNAs (1):
mmu-miR-149-5p

microRNA set: Sf3b3
